Mounier-Kuhn syndrome
Homo sapiens, Enrichr library Rare Diseases AutoRIF Gene Lists

Set type: genes associated with a disease
Resource: https://amp.pharm.mssm.edu/geneshot/

Genes (12):
- ASL (argininosuccinate lyase)
- ATM (ATM serine/threonine kinase)
- BAD (BCL2 associated agonist of cell death)
- BCR (BCR activator of RhoGEF and GTPase)
- CAD (carbamoyl-phosphate synthetase 2, aspartate transcarbamylase, and dihydroorotase)
- CD4 (CD4 molecule)
- CRP (C-reactive protein)
- GCA (grancalcin)
- KY (kyphoscoliosis peptidase)
- MAL (mal, T cell differentiation protein (MAL blood group))
- STAR (steroidogenic acute regulatory protein)
- TBP (TATA-box binding protein)
